Transcription factor: ZNF385D (zinc finger protein 385D)
Species: Homo sapiens
Database: ChEA3 tissue library, upper GI
Content: genes co-expressed with the factor in samples of this tissue

Co-expressed genes (300):
HSD17B2, FABP5P10, RP11-326E7.1, RPS3AP30, NMNAT1P1, RP11-93K22.1, USP8P1, SKP1P1, OTOG, PLPPR4, FABP5P1, CCL2, EID2B, RP11-266I3.1, H3C9P, INSC, MTUS2, LIN28B, TMEM216, RPL23AP46, EMP3, ACTR10, LEPROTL1, EDNRB, SLC12A8,
STRA6, OPCML, GPSM3, RPL7AP71, TP53, RPL23AP83, POGLUT3, AC138517.4, RP1-309K20.6, RP11-397P13.7, CXXC1P1, ENO4, BACC1, RSPH14, TAF7, EPDR1, DIRAS3, ZNF684, TREML2, CHRD, HOXA2, ENPP2, CCDC102B, LTBP4, RPL24,
LYPD4, TUBA8, RP11-476B13.2, LOXL2, RNF7, CMTM5, RP11-51L5.5, DIRC1, PWWP3B, STC1, CRTAM, RPS2P39, NPM1P33, TCF7L1, EBF1, CLEC14A, GNAI1, PPP1R8P1, SPHAR, JPH1, COL21A1, LMF1, PLAC9, LSM8, SALL1,
OR1J1, UBE2CP1, ARL6, RP11-151H2.3, PGRMC2, KLHL23, NAV3, LIMCH1, SPON2, MMP2, FAM227A, MDK, UIMC1, UNC13C, RP11-161H23.10, KRTCAP2, SYCP1, SEMA4D, AC004754.3, RPL7P59, FAM231D, VRTN, FZR1, OR7E94P, F2RL2,
IL15, SMAD5, PLEKHA5, ZNF385C, FLRT1, NOL7, RPS2P6, HOXA4, FGF18, ZNF20, TAFA1, NEK3, TMEM177, MFAP4, PABPC1P4, RABEPK, SELENOS, AC073055.2, VWC2, MT-ATP6, PELI1, TDRD1, BEX3, SCAPER, YAF2,
RP11-795F19.5, MRPL52, P4HA1, COL9A1, RPL36AP13, EPHA3, CTC-539A10.7, ELOB, EDIL3, ADH4, MAS1, PDGFD, THY1, NIT2, SDAD1P1, DNAJC17, RBM22, C1QTNF7, GDF10, SMIM31, IL12A, LYRM4, PRF1, AC008264.4, NTF3,
RBM7, HSPA8P1, GPR137C, GRAMD4P3, RPL24P4, LGALS1, RPL29P3, SULF1, GFI1B, NME4, PRMT8, ZSCAN10, ZNF626, CRYBB2P1, FGF9, HCAR1, TRMT112, C1orf216, FBXO40, PCDHB2, MTRNR2L12, AC027612.6, C8orf34, ZNF766, DHX29,
CABP1, AC073333.1, ZCCHC9, MAGED2, RBPJ, ATP7A, RSL24D1, ZDHHC15, SF3B6, RPS13, IGDCC4, COL4A5, MRE11, KIR3DX1, SMC6, CNTN3, MCRIP2P1, SOSTDC1, GABRB3, SEMA3E, PTPN2, RPS16, ARSJ, FRG1HP, MTND6P22,
MKRN5P, GDAP2, RP11-64K12.1, CH25H, CALCB, RP11-123M21.2, ISLR, RPL37P2, RYR3, CCDC144A, ITM2A, TEX15, NKAIN4, SUCLG2P2, FGF20, HTR7P1, SNRPG, CTD-2086L14.1, RPS15, MSC, TFPI2, MPC1, COMMD6, HRH2, MTND4P13,
GYPE, MCF2L2, GLT8D2, SKP1, MT-CO3, C1QTNF2, LIPC, TSLIG1, ITGB1BP1, ST8SIA5, PEG3, AC005251.3, PLPP3, FZD3, ZNF713, MT-ND3, RASSF8, SUB1, RPL38, C1orf54, VAMP1, CFAP97D1, COL5A1, RPLP0P2, FKBP14,
IFITM2, PGM1, SKIDA1, RPS2P45, ATF1, ATP23, IKZF5, CHRNB1, MGMT, PHPT1, CTD-2554C21.2, FTH1P10, RP11-55K22.2, RP11-452N17.1, TCF21, FZD7, ITGB3BP, AC022210.2, SULT1C5P, H2AJ, LAMA4, ZC3H12D, NUPR2, FFAR4, OR11A1,
HSPA1B, HMGN5, IMMP1L, KCNA7, PDE11A, RP3-423B22.5, WDR35, RP5-859M6.1, ADGRL3, DELEC1, RP11-480N24.4, S100PBP, AC098614.1, INIP, AC005363.9, AZU1, CDH7, DENND2A, GPBP1, C16orf54, DLG2, CASP8, KRABD5, RPS15A, AC159540.14
